Organism: Macaca mulatta
Source: Gene Ontology annotations
Aspect: biological process
Evidence codes: IBA biological aspect of ancestor; IEA electronic annotation

Genes annotated directly (3):
- CAV1 (caveolin 1): involved in, IEA; IBA
- CAV2 (caveolin 2): involved in, IBA; IEA
- CAV3 (caveolin 3): involved in, IBA; IEA

Genes annotated directly: involved in, IEA (4):
- ARFGAP3 (ADP ribosylation factor GTPase activating protein 3)
- FLOT1 (flotillin 1)
- ILK (integrin linked kinase)
- PACSIN2 (protein kinase C and casein kinase substrate in neurons 2)

GO term: caveola assembly
The aggregation, arrangement and bonding together of a set of components to form a caveola. A caveola is a plasma membrane raft that forms a small pit, depression, or invagination that communicates with the outside of a cell and extends inward, indenting the cytoplasm and the cell membrane.
Identifier: GO:0070836
Synonyms: caveola formation
Parent terms: is a plasma membrane raft assembly
